# PMC4501087-12967 2015 596 MOESM1 ESM.pdf-0-MAFB MAFB

Organism: Homo sapiens
Source: Enrichr library Rummagene transcription factors
Set type: gene sets mined from supplementary tables of open-access papers
Resource: https://rummagene.com/

Genes (42):
- AFDN (afadin, adherens junction formation factor)
- AFF1 (ALF transcription elongation factor 1)
- CRTC1 (CREB regulated transcription coactivator 1)
- FOXO4 (forkhead box O4)
- KMT2A (lysine methyltransferase 2A)
- KMT2C (lysine methyltransferase 2C)
- MALT1 (MALT1 paracaspase)
- MAML2 (mastermind like transcriptional coactivator 2)
- MAP2K1 (mitogen-activated protein kinase kinase 1)
- MAP2K2 (mitogen-activated protein kinase kinase 2)
- MAP2K4 (mitogen-activated protein kinase kinase 4)
- MAP4K3 (mitogen-activated protein kinase kinase kinase kinase 3)
- MAX (MYC associated transcriptional regulator X)
- MBD1 (methyl-CpG binding domain protein 1)
- MDM2 (MDM2 proto-oncogene)
- MDM4 (MDM4 regulator of p53)
- MECOM (MDS1 and EVI1 complex locus)
- MED12 (mediator complex subunit 12)
- MEN1 (menin 1)
- MET (MET proto-oncogene, receptor tyrosine kinase)
- MGA (MAX dimerization protein MGA)
- MITF (melanocyte inducing transcription factor)
- MLF1 (myeloid leukemia factor 1)
- MLH1 (mutL homolog 1)
- MLLT1 (MLLT1 super elongation complex subunit)
- MLLT10 (MLLT10 histone lysine methyltransferase DOT1L cofactor)
- MLLT11 (MLLT11 transcription factor 7 cofactor)
- MLLT3 (MLLT3 super elongation complex subunit)
- MLLT6 (MLLT6, PHD finger containing)
- MN1 (MN1 proto-oncogene, transcriptional regulator)
- MPL (MPL proto-oncogene, thrombopoietin receptor)
- MRTFA (myocardin related transcription factor A)
- MSH2 (mutS homolog 2)
- MSH6 (mutS homolog 6)
- MSI2 (musashi RNA binding protein 2)
- MSN (moesin)
- MTCP1 (mature T cell proliferation 1)
- MUC1 (mucin 1, cell surface associated)
- MUTYH (mutY DNA glycosylase)
- MYB (MYB proto-oncogene, transcription factor)
- MYCL (MYCL proto-oncogene, bHLH transcription factor)
- MYCLP1 (MYCL pseudogene 1)

Study: PMC4501087
